Organism: Homo sapiens
Source: Gene Ontology annotations
Aspect: biological process
Evidence codes: IEA electronic annotation; IMP mutant phenotype; ISS sequence or structural similarity

Genes annotated directly (2):
- GJA5 (gap junction protein alpha 5): involved in, IMP PMID:22199024
- TBX20 (T-box transcription factor 20): involved in, ISS; IEA

GO term: pulmonary valve formation
The developmental process pertaining to the initial formation of the pulmonary valve from unspecified parts. This process begins with the specific processes that contribute to the appearance of the discrete structure and ends when the structural rudiment is recognizable.
Identifier: GO:0003193
Parent terms: is a heart valve formation; part of pulmonary valve morphogenesis
